# acrosomal vesicle

Organism: Macaca mulatta
Source: Gene Ontology annotations
Aspect: cellular component
Evidence codes: IBA biological aspect of ancestor; IEA electronic annotation; ISS sequence or structural similarity

A structure in the head of a spermatozoon that contains acid hydrolases, and is concerned with the breakdown of the outer membrane of the ovum during fertilization. It lies just beneath the plasma membrane and is derived from the lysosome.

Genes annotated directly (5):
- CXADR (CXADR Ig-like cell adhesion molecule): located in, ISS
- SPACA9 (sperm acrosome associated 9): located in, IEA | is active in, IBA
- TRIM36 (tripartite motif containing 36): located in, IEA | is active in, IBA
- TUBA8 (tubulin alpha 8): is active in, IEA
- ZPBP (zona pellucida binding protein): located in, IEA | is active in, IBA

Genes annotated directly: is active in, IBA | located in, IEA (19):
- ACTL7A (actin like 7A)
- ACRBP (acrosin binding protein)
- MROH2B (maestro heat like repeat family member 2B)
- ZPBP2 (zona pellucida binding protein 2)
- CATSPER3 (cation channel sperm associated 3)
- HYAL3 (hyaluronidase 3)
- LRGUK (leucine rich repeats and guanylate kinase domain containing)
- ACR (acrosin)
- SPESP1 (sperm equatorial segment protein 1)
- CABS1 (calcium binding protein, spermatid associated 1)
- CATSPER4 (cation channel sperm associated 4)
- ENKUR (enkurin, TRPC channel interacting protein)
- IQUB (IQ motif and ubiquitin domain containing)
- SPACA3 (sperm acrosome associated 3)
- IQCF1 (IQ motif containing F1)
- PRSS37 (serine protease 37)
- TCP11 (t-complex 11)
- TMEM210 (transmembrane protein 210)
- TMPRSS12 (transmembrane serine protease 12)

Genes annotated directly: located in, IEA (60):
ABHD2, ACRV1, ACTL9, ACTRT1, AKAP3, ATP6V0A2, ATP6V1E2, ATP8B3, CALCR, CAPN11, CCDC62, CFAP65, DLD, DPEP3, DYNLT4, GOLGA1, HEXB, IFT20, IL4I1, IQCF2, IQCF5, KNL1, LOC717517, MORN3, NCF2,
OSBP2, PATE4, PCSK4, PLCZ1, POMT1, PPFIA3, PRKACA, RAB2A, RAB2B, RAB3A, RACGAP1, RCBTB2, SCNN1A, SEPTIN12, SEPTIN14, SLC9A8, SLIRP, SNAPIN, SPACA1, SPACA4, SPACA7, SPAG17, SPATA1, SPATA16, SPINLW1,
STK31, SYT8, TBC1D21, TCP1, TEKT3, TMEM63B, TSSK2, TSSK4, TXNDC8, VDAC2

Genes annotated directly: is active in, IBA (11):
SPINK2, F6V1S9, SPACA5, SPAM1, DKKL1, DCST1, SEMG2, A0A5F8AN13, LYZL6, LYZL4, LY6K

Further genes annotated to more specific terms (13):
CAV2, CCDC136, CD46, CYLC1, EQTN, IZUMO1, PKDREJ, PLA1A, TMEM190, TMEM95, TRIP11, USP8, VPS13B

Identifier: GO:0001669
Synonyms: acrosomal granule; acrosome
Parent terms: is a secretory granule
Child terms with annotated genes: acrosomal membrane (18); acrosomal matrix (2)
